utilization of carbon source: decreased (mannose)
Candida albicans SC5314, Candida Genome Database phenotype annotations

Parent terms: is a utilization of carbon source: decreased

Genes whose perturbation gives this phenotype (3):
- HGT4 (glucose sensor): null, homozygous diploid, classical genetics PMID:17030998
- HXK2 (hexokinase 2): null, homozygous diploid, classical genetics PMID:30858840
- KRE9 (Kre9p): null, homozygous diploid, classical genetics PMID:9707560
